Disease: mucopolysaccharidosis IV
Species: Rattus norvegicus
Database: Alliance of Genome Resources disease annotations
Description: A mucopolysaccharidosis characterized by a deficiency of the lysosomal enzymes galactose 6-sulfate sulfatase (Type A) or beta-galactosidase (Type B) needed to break down the keratan sulfate sugar chain.
Identifier: DOID:12804
Synonyms: deficiency of chondroitinsulphatase; deficiency of N-acetylgalactosamine-6-sulphatase; eccentro osteochondrodysplasia; eccentroosteochondrodysplasia; Eccentroosteochondrodysplasias; eccentro-osteochondrodysplasias
Parent terms: is a mucopolysaccharidosis
Child terms with annotated genes: mucopolysaccharidosis IVA (1); mucopolysaccharidosis type IVB (1)
Evidence codes: IEA electronic annotation

Associated genes (3):
- Ccl11 (C-C motif chemokine ligand 11): marker via orthology, IEA based on CCL11 (Hsa)
- Galns (galactosamine (N-acetyl)-6-sulfatase): implicated via orthology, IEA based on Galns (Mmu)
- Glb1 (galactosidase, beta 1): implicated via orthology, IEA based on GLB1 (Hsa)
